CLDN1 (Homo sapiens): relations recorded in curated interaction databases

CLDN1 interacts with ARF6 (BioGRID) [PMID 34079125]; BRD4 (IntAct) [PMID 16169070]; CCT7 (HPRD) [PMID 16169070]; CD69 (IntAct/BioGRID) [PMID 32296183]; CD79A (IntAct/BioGRID) [PMID 32296183]; CD81 (IntAct) [PMID 32900848]; CLDN3 (BioGRID/HPRD) [PMID 12909588]; DRG1 (IntAct/BioGRID) [PMID 21988832]; FNDC9 (IntAct/BioGRID) [PMID 32296183]; HRAS (BioGRID) [PMID 30639242]; KRAS (BioGRID) [PMID 30639242, 34079125]; LAMP3 (BioGRID) [PMID 34079125]; LAMTOR1 (BioGRID) [PMID 34079125]; LNX1 (BioGRID) [PMID 22889411]; MMP14 (HPRD) [PMID 11382769]; MMP2 (HPRD) [PMID 11382769]; MPDZ (HPRD) [PMID 11689568]; MS4A3 (IntAct/BioGRID) [PMID 32296183]; PATJ (IntAct/BioGRID/HPRD) [PMID 12021270]; RAB35 (BioGRID) [PMID 34079125]; RHOB (BioGRID) [PMID 34079125]; TACSTD2 (IntAct) [PMID 20651236]; TJP1 (BioGRID/HPRD) [PMID 10601346]; TJP2 (BioGRID/HPRD) [PMID 10601346]; TJP3 (BioGRID/HPRD) [PMID 10601346].
CLDN1 interacts with TMEM179B (IntAct/BioGRID) [PMID 32296183]; TMEM9 (IntAct/BioGRID) [PMID 32296183]; WNK4 (HPRD) [PMID 15070779].
CLDN1 is in a complex with MMP14 (CORUM) [PMID 11382769]; MMP2 (CORUM) [PMID 11382769].